microRNA set: ARID1B
Species: Homo sapiens
Database: miEAA, NPInter mature

microRNAs (48):
- hsa-miR-4297
- hsa-miR-497-3p
- hsa-miR-570-3p
- hsa-miR-143-3p
- hsa-miR-21-3p
- hsa-miR-575
- hsa-miR-4644
- hsa-miR-3144-3p
- hsa-miR-590-3p
- hsa-miR-195-3p
- hsa-miR-200a-3p
- hsa-miR-450b-3p
- hsa-miR-1225-3p
- hsa-miR-503-3p
- hsa-miR-335-3p
- hsa-miR-23b-3p
- hsa-miR-130a-3p
- hsa-miR-487a-3p
- hsa-miR-92b-3p
- hsa-miR-516a-3p
- hsa-miR-363-3p
- hsa-miR-15b-5p
- hsa-miR-185-3p
- hsa-miR-1262
- hsa-miR-25-3p
- hsa-miR-23c
- hsa-miR-668-3p
- hsa-miR-875-3p
- hsa-miR-6088
- hsa-miR-513a-3p
- hsa-miR-1200
- hsa-miR-16-1-3p
- hsa-miR-296-3p
- hsa-miR-92a-1-5p
- hsa-miR-670-5p
- hsa-miR-4328
- hsa-miR-23a-3p
- hsa-miR-377-3p
- hsa-miR-32-3p
- hsa-miR-4770
- hsa-miR-369-3p
- hsa-miR-1261
- hsa-miR-367-3p
- hsa-miR-342-3p
- hsa-miR-324-3p
- hsa-miR-154-3p
- hsa-miR-424-5p
- hsa-miR-4306
